Brain - Frontal Cortex (BA9) Male 40-49
Homo sapiens, Enrichr library GTEx Tissues V8 2023

Set type: genes expressed above or below average in a tissue or tissue sample
Resource: https://gtexportal.org/home/

Up-regulated or higher (100):
AGBL4, AK5, ATRNL1, BHLHA9, C11orf87, C1orf216, C1QL3, C3orf80, CABP1, CBLN2, CCK, CHN1, CLEC2L, CNTNAP2, COL26A1, CREG2, CTXN3, DLGAP1, DPP10, EIF4E1B, ELAVL4, ENC1, EPHX4, ERC2, FAM163B,
FAM81A, FREM3, FRMPD4, FXYD7, GABBR2, GABRA1, GABRG2, GALNT8, GAP43, GLRB, GRIA3, GRIN2A, HCN1, HECW1, HTR2A, HTR3B, KCNC2, KCNH5, KCNS1, KCNS2, KCNV1, KCTD16, KIAA1549L, LMO4, LRFN5,
MAPK10, MCHR2, MPPED1, NAP1L2, NAPB, NCALD, NEFL, NEFM, NELL1, NELL2, NLK, OLFM1, OLFM3, OR14I1, PDE6H, PGM2L1, PHF24, PNMA2, PNMA6A, POU6F2, PRKAR1B, PROKR2, PTPRT, R3HDM1, RAB6B,
RGS4, RIMS3, RORB, RPH3A, RTN1, RTN3, RXFP1, SERPINI1, SGTB, SLC4A10, SLITRK1, STX1A, SULT4A1, SYN2, SYP, SYT1, SYT13, TBR1, TESPA1, TMEM132D, VSNL1, VSTM2A, YWHAH, ZDHHC22, ZNF365
